microRNA set: para-aminobenzoyl-glutamate hydrolase activity (GO:0071713)
Species: Mus musculus
Database: miEAA, GO Annotations indirect mature

microRNAs (12):
- mmu-miR-142a-5p
- mmu-miR-1892
- mmu-miR-3103-3p
- mmu-miR-340-5p
- mmu-miR-343
- mmu-miR-344d-3p
- mmu-miR-344e-3p
- mmu-miR-3473c
- mmu-miR-410-3p
- mmu-miR-5120
- mmu-miR-743a-3p
- mmu-miR-743b-3p
